Compounds and their targets, Probes & Drugs
Organism: Homo sapiens
Each line gives the genes, then the name.

ACHE (covalent) -> PD139912
ACHE (covalent) -> PD139914
ACHE (covalent) -> PD139915
ACHE (covalent) -> PD139916
ACHE (covalent) -> PD139917
ACHE (covalent) -> PD139919
ACHE (covalent) -> PD140105
ACHE (covalent) -> PD140106
ACHE (covalent) -> PD140107
ACHE (covalent; biochemical pActivity 4.04); BCHE (biochemical pActivity 5.08) -> PD138542
ACHE (covalent; biochemical pActivity 4.05) -> PD139517
ACHE (covalent; biochemical pActivity 4.07) -> PD193164
ACHE (covalent; biochemical pActivity 4.09); BCHE (biochemical pActivity 4.13) -> PD138520
ACHE (covalent; biochemical pActivity 4.09); BCHE (biochemical pActivity 4.41) -> PD138538
ACHE (covalent; biochemical pActivity 4.22) -> PD139518
ACHE (covalent; biochemical pActivity 4.25); BCHE (biochemical pActivity 4.18) -> PD138518
ACHE (covalent; biochemical pActivity 4.69); ACE (covalent; biochemical pActivity 5.46) -> PD138665
ACHE (covalent; biochemical pActivity 4.84) -> PD139521
ACHE (covalent; biochemical pActivity 4.85) -> PD139519
ACHE (covalent; biochemical pActivity 4.86) -> PD139511
ACHE (covalent; biochemical pActivity 4.87); BCHE (biochemical pActivity 4.04) -> PD138534
ACHE (covalent; biochemical pActivity 4.88); BCHE (biochemical pActivity 4.46) -> PD138544
ACHE (covalent; biochemical pActivity 4.89); BCHE (biochemical pActivity 4.4) -> PD138528
ACHE (covalent; biochemical pActivity 4.9); BCHE (biochemical pActivity 4.38) -> PD138536
ACHE (covalent; biochemical pActivity 4.93) -> PD139515
ACHE (covalent; biochemical pActivity 4.98); ACE (covalent; biochemical pActivity 5.46) -> PD138682
ACHE (covalent; biochemical pActivity 5.17); BCHE (biochemical pActivity 4.6) -> PD138522
ACHE (covalent; biochemical pActivity 5.59) -> PD139509
ACHE (covalent; biochemical pActivity 5.59) -> PD139516
ACHE (covalent; biochemical pActivity 5.74); ACE (covalent; biochemical pActivity 5.52) -> PD138663
ACHE (covalent; biochemical pActivity 5.79); BCHE (covalent; biochemical pActivity 7.36) -> PD135017
ACHE (covalent; biochemical pActivity 6.07); BCHE (covalent; biochemical pActivity 7.64) -> PD135010
ACHE (covalent; biochemical pActivity 6.16) -> PD139507
ACHE (covalent; biochemical pActivity 6.2); ACE (covalent; biochemical pActivity 6.0) -> PD138680
ACHE (covalent; biochemical pActivity 6.2); ACE (covalent; biochemical pActivity 6.08) -> PD138668
ACHE (covalent; biochemical pActivity 6.64); ACE (covalent; biochemical pActivity 6.92) -> PD138669
ACHE (covalent; biochemical pActivity 6.82); ACE (covalent; biochemical pActivity 7.58) -> PD138671
ACHE (covalent; biochemical pActivity 7.02); ACE (covalent; biochemical pActivity 7.59) -> PD138672
ACHE (covalent; biochemical pActivity 7.4) -> PD135952
ACHE (covalent; biochemical pActivity 7.5); ACE (inhibitor; covalent; biochemical pActivity 8.96) -> PD138670
